Organism: Homo sapiens
Source: Enrichr library Rummagene transcription factors
Set type: gene sets mined from supplementary tables of open-access papers
Resource: https://rummagene.com/

Genes (41):
ACACA, ACAT1, ACOX2, ACOX3, ACSS1, ADIPOR2, ANXA1, APOO, B4GALT3, BMP1, BMP2, BMP5, BMP7, BMPR1B, BRCA1, CPT1A, CPT2, CRABP1, CRH, DBI, DGAT2, FABP4, FUT7, FUT9, GCNT1,
GLDC, LCAT, LEPR, LPL, NACA, NR0B1, OXSM, PPARG, RBP7, SDSL, SH3PXD2B, SHH, SNAP91, SOCS3, THRSP, TKFC

Set: PMC5623058-40104 2017 207 MOESM3 ESM.xls-Sheet1-Additional File 3 A Total Of 44 Known DEGs Related To Lipid Metabolism In AA And BJY Chickens TEAD1
Study: PMC5623058
